spondyloepimetaphyseal dysplasia
Mus musculus, Alliance of Genome Resources disease annotations

An osteochondrodysplasia that results in abnormalities of bone growth located in vertebral column, located in epiphysis, located in metaphysis.

Identifier: DOID:0080027
Synonyms: SPONDYLO-EPI-(META)-PHYSEAL DYSPLASIA
Parent terms: is a spinal disease; is a osteochondrodysplasia
Child terms with annotated genes: spondyloepimetaphyseal dysplasia, Pakistani type (1); spondyloepimetaphyseal dysplasia, Li-Shao-Li type (1); Schimke immuno-osseous dysplasia (1); hyposulfatemia with skeletal dysplasia (1); spondyloepimetaphyseal dysplasia with tracheal stenosis and ectodermal dysplasia (1); spondyloepimetaphyseal dysplasia, Strudwick type (1); spondyloepimetaphyseal dysplasia, Missouri type (1); spondyloepimetaphyseal dysplasia, Genevieve-type (1); anauxetic dysplasia (3); Dyggve-Melchior-Clausen disease (11); metatropic dysplasia (1); X-linked spondyloepimetaphyseal dysplasia (1); spondylometaepiphyseal dysplasia, short limb-hand type (1); spondyloepimetaphyseal dysplasia with joint laxity (3); spondyloepimetaphyseal dysplasia, Sponastrime type (1)
Evidence codes: IEA electronic annotation; TAS traceable author statement

Associated genes (8):
- Eri1 (exoribonuclease 1): implicated via orthology, IEA based on ERI1 (Hsa)
- Col2a1 (collagen, type II, alpha 1): implicated, TAS (Col2a1<Rgsc856>) PMID:21538020; TAS (Col2a1<Rgsc413>) PMID:26545783
- Rpl13 (ribosomal protein L13): implicated via orthology, IEA based on RPL13 (Hsa), rpl13 (Dre)
- Pisd (phosphatidylserine decarboxylase): implicated via orthology, IEA based on PISD (Hsa)
- Ddrgk1 (DDRGK domain containing 1): implicated via orthology, IEA based on DDRGK1 (Hsa)
- Ufsp2 (UFM1-specific peptidase 2): implicated via orthology, IEA based on UFSP2 (Hsa)
- Matn3 (matrilin 3): implicated via orthology, IEA based on MATN3 (Hsa)
- Sik3 (SIK family kinase 3): implicated via orthology, IEA based on SIK3 (Hsa)

Further genes annotated to more specific terms (28):
B3galt6, Bgn, Ccn2, Ddr2, Dym, Exoc6b, Kif22, Mims1, Mmp13, Nans, Papss2, Pop1, Rab10, Rab12, Rab13, Rab33b, Rab3a, Rab3b, Rab3c, Rab3d, Rab8a, Rab8b, Rmp64, Rmrp, Slc13a1,
Smarcal1, Tonsl, Trpv4
